Organism: Macaca mulatta
Source: Gene Ontology annotations
Aspect: biological process
Evidence codes: IBA biological aspect of ancestor; IEA electronic annotation

Genes annotated directly (7):
- DERL1 (derlin 1): involved in, IEA
- DNAJB12 (DnaJ heat shock protein family (Hsp40) member B12): involved in, IBA; IEA
- DNAJB14 (DnaJ heat shock protein family (Hsp40) member B14): involved in, IBA
- DNAJC18 (DnaJ heat shock protein family (Hsp40) member C18): involved in, IBA
- STUB1 (STIP1 homology and U-box containing protein 1): involved in, IBA
- UFD1 (ubiquitin recognition factor in ER associated degradation 1): involved in, IEA
- VCP (valosin containing protein): involved in, IEA

Further genes annotated to more specific terms (5):
CUL3, KLHL15, RNF126, UBR4, UBR5

GO term: cellular response to misfolded protein
Any process that results in a change in state or activity of a cell (in terms of movement, secretion, enzyme production, gene expression, etc.) as a result of a misfolded protein stimulus.
Identifier: GO:0071218
Parent terms: is a cellular response to topologically incorrect protein; is a response to misfolded protein
Child terms with annotated genes: cytoplasm protein quality control by the ubiquitin-proteasome system (3); nuclear protein quality control by the ubiquitin-proteasome system (3)
